Retinoblastoma-binding protein 9 (RBBP9)
Therapeutic Target Database, literature-reported target

Gene: RBBP9
Synonyms: Retinoblastoma-binding protein 10; RBBP10; RBBP-9; RBBP-10; Putative hydrolase RBBP9; Protein BOG; BOG; B5T-overexpressed gene protein
EC number: EC 3.-.-.-
Function: May play a role in the transformation process due to its capacity to confer resistance to the growth-inhibitory effects of TGF-beta1 through interaction with retinoblastoma and the subsequent displacement of E2F-1.

Drugs by highest clinical status
Investigative: Ala(1-naph)-Pro-CN (inhibitor)
